GO term: clustering of voltage-gated sodium channels
Species: Xenopus tropicalis
Database: Gene Ontology annotations
Description: The process in which voltage-gated sodium channels become localized together in high densities. In animals, nodes of Ranvier differ dramatically from internodal axonal regions in very high densities of voltage-dependent sodium (Nav) channels responsible for the rapid, inward ionic currents that produce membrane depolarization.
Identifier: GO:0045162
Synonyms: clustering of voltage gated sodium channels; clustering of voltage-dependent sodium channels; Nav channel clustering; voltage-gated sodium channel clustering
Parent terms: is a neuronal ion channel clustering
Aspect: biological process
Evidence codes: IEA electronic annotation

Genes annotated directly (1):
- sclt1 (sodium channel and clathrin linker 1): acts upstream of or within, IEA
